GeneRIF Biological Term Annotations
Organism: Homo sapiens
Source: Harmonizome
Statements describing functions of genes distilled from biomedical publications

FBN1, FBN2, TGFBR1, TGFBR2 (rib)
MIR30A, SIRT1 (mir30a3p)
IGF1, NEWENTRY, NPPB, SERPINF1 (piiip)
FLG, FOXP3, IL13 (hay)
PLAUR, SERPINE1 (pai1upa)
CST3, FDPS, GGPS1, GJA1, IL6, LRP5 (bisphosphonate)
FGFR1OP2, FN1, ITGA4, MYH1 (edentulous)
CYP11B1, STAT3 (sto)
CYP17A1, DSG3, S100A9 (impression)
MOCS2, MOCS3 (mocs2a)
BMP2, CD24, NRP1, SEMA3A, VEGFA (dextran)
CASK, CRP, EXOSC3, FASLG, FNBP1 (pch)
CDKN1A, E2F1 (p21e2f1)
CTLA4, HLA-A, HLA-B, HLA-DRB1, TNF (drb103)
BHMT, MAT2A, MTAP (methylthioadenosine)
CD14, SERPINA1 (pizz)
ABCA4, CACNA1F, GRM6, NYX (csnb)
IL6, TNF (penetrans)
FOXJ3, MIR517A (mir517a3p)
LPAR2, MAGI3, RHOA, NHERF2, TP53 (magi3; membrane associated guanylate kinase, WW and PDZ domain containing 3.  (NCBI Entrez Gene Database, 260425))
EPHX2, HMOX1, LCN2, MBL3P, PTGS2 (renovascular)
CDKN1C, COL10A1, COL2A1, MMP13, MMP9, RMRP (metaphyseal)
HLA-DRB1, PTPN22 (thyroxin)
ADCYAP1, CD177, PRTN3, TLR4, VIP (nb1)
CSH1, GH1 (somatomammotropin)
AMELX, HLA-G (ham)
EPHA1, FGD5, GJB2, HVCN1, MXRA8, PRL (plug)
BRF1, DLL4, VEGFA, VHL, ZFP36L1 (tis11b)
CALM1, PCP4 (pep19)
CYBB, NOX1, NOX4, SPP1 (interlobular)
